intracellular chloride ion homeostasis (GO:0030644)
Mus musculus, miEAA, GO Annotations indirect mature

microRNAs (39):
mmu-let-7b-5p mmu-miR-124-3p mmu-miR-136-5p mmu-miR-149-5p mmu-miR-15a-5p mmu-miR-17-5p mmu-miR-181a-5p mmu-miR-181b-5p mmu-miR-181c-5p mmu-miR-181d-5p mmu-miR-19b-3p mmu-miR-21a-5p mmu-miR-223-3p mmu-miR-26a-5p mmu-miR-27a-3p mmu-miR-297a-5p mmu-miR-297b-5p mmu-miR-297c-5p mmu-miR-301b-3p mmu-miR-3065-5p mmu-miR-3097-5p mmu-miR-324-3p mmu-miR-329-3p mmu-miR-340-5p mmu-miR-34b-5p
mmu-miR-362-3p mmu-miR-362-5p mmu-miR-377-3p mmu-miR-466f-3p mmu-miR-466i-3p mmu-miR-466m-3p mmu-miR-466o-3p mmu-miR-541-5p mmu-miR-568 mmu-miR-664-3p mmu-miR-703 mmu-miR-7a-5p mmu-miR-875-3p mmu-miR-9-5p
